# Hist1h1t (H1.6 linker histone, cluster member)

Organism: Mus musculus
Source: RegNetwork

Targets (2):
Nasp Rfx2
